# dermatan sulfate proteoglycan catabolic process

Organism: Homo sapiens
Source: Gene Ontology annotations
Aspect: biological process
Evidence codes: IDA direct assay; IEA electronic annotation; TAS traceable author statement

The chemical reactions and pathways resulting in the breakdown of dermatan sulfate proteoglycans, which consist of a core protein linked to a dermatan sulfate glycosaminoglycan. The dermatan sulfate chain is composed of the repeating disaccharide unit beta-(1,4)-D-hexuronic acid-beta-(1,3)-N-acetyl-D-galactosamine. The former can be a mixture of sulfated and nonsulfated D-glucuronic and L-iduronic acids and the latter can be O-sulfated.

Genes annotated directly (4):
- HEXA (hexosaminidase subunit alpha): involved in, IEA
- HEXB (hexosaminidase subunit beta): involved in, IEA
- IDS (iduronate 2-sulfatase): involved in, IEA
- IDUA (alpha-L-iduronidase): involved in, IDA PMID:24036510; TAS; IEA

Identifier: GO:0030209
Synonyms: chondroitin sulfate B catabolic process; chondroitin sulfate B catabolism; dermatan sulfate breakdown; dermatan sulfate catabolism; dermatan sulfate degradation; dermatan sulphate catabolic process
Parent terms: is a proteoglycan catabolic process; is a dermatan sulfate proteoglycan metabolic process
